Organism: Homo sapiens
Source: Enrichr library Rummagene transcription factors
Set type: gene sets mined from supplementary tables of open-access papers
Resource: https://rummagene.com/

Genes (58):
- DYNLT2 (dynein light chain Tctex-type 2)
- DYNLT2B (dynein light chain Tctex-type 2B)
- DYNLT5 (dynein light chain Tctex-type family member 5)
- ELOA (elongin A)
- ELOB (elongin B)
- ELOC (elongin C)
- TBX6 (T-box transcription factor 6)
- TBXA2R (thromboxane A2 receptor)
- TBXAS1 (thromboxane A synthase 1)
- TC2N (tandem C2 domains, nuclear)
- TCAP (titin-cap)
- TCEA1 (transcription elongation factor A1)
- TCEA2 (transcription elongation factor A2)
- TCEA3 (transcription elongation factor A3)
- TCEAL1 (transcription elongation factor A like 1)
- TCEAL5 (transcription elongation factor A like 5)
- TCEAL7 (transcription elongation factor A like 7)
- TCEAL8 (transcription elongation factor A like 8)
- TCERG1 (transcription elongation regulator 1)
- TCERG1L (transcription elongation regulator 1 like)
- TCF12 (transcription factor 12)
- TCF15 (transcription factor 15)
- TCF21 (transcription factor 21)
- TCF4 (transcription factor 4)
- TCF7 (transcription factor 7)
- TCF7L1 (transcription factor 7 like 1)
- TCF7L2 (transcription factor 7 like 2)
- TCFL5 (transcription factor like 5)
- TCHH (trichohyalin)
- TCHP (trichoplein keratin filament binding)
- TCIRG1 (T cell immune regulator 1, ATPase H+ transporting V0 subunit a3)
- TCL1A (TCL1 family AKT coactivator A)
- TCL1B (TCL1 family AKT coactivator B)
- TCN2 (transcobalamin 2)
- TCOF1 (treacle ribosome biogenesis factor 1)
- TCP1 (t-complex 1)
- TCP10L (t-complex 10 like)
- TCP11L1 (t-complex 11 like 1)
- TCP11L2 (t-complex 11 like 2)
- TCTA (T cell leukemia translocation altered)
- TCTN1 (tectonic family member 1)
- TCTN2 (tectonic family member 2)
- TCTN3 (tectonic family member 3)
- TDG (thymine DNA glycosylase)
- TDO2 (tryptophan 2,3-dioxygenase)
- TDP1 (tyrosyl-DNA phosphodiesterase 1)
- TDRD1 (tudor domain containing 1)
- TDRD3 (tudor domain containing 3)
- TDRD7 (tudor domain containing 7)
- TDRKH (tudor and KH domain containing)
- TEAD1 (TEA domain transcription factor 1)
- TEAD2 (TEA domain transcription factor 2)
- TEAD3 (TEA domain transcription factor 3)
- TEAD4 (TEA domain transcription factor 4)
- TEC (tec protein tyrosine kinase)
- TECTA (tectorin alpha)
- TECTB (tectorin beta)
- TEF (TEF transcription factor, PAR bZIP family member)

Set: PMC3921136-CIN-13-2014-021-s001.pdf-199-TBX5 TBX5
Study: PMC3921136
